Structure: external sensory organ
Species: Drosophila melanogaster
Database: Alliance of Genome Resources curated wild-type expression
Description: Sensory organ that has external structures that detect mechanical or chemical stimuli.
Identifier: FBbt:00005168
Synonyms: eo; es
Parent terms: is a sense organ
Child terms with annotated genes: external sensillum (423); external compound sense organ (418)
Further genes annotated only to more specific terms: 582

Genes expressed here (33):
- lov (jim lovell): (embryonic stage 15, immunohistochemistry) PMID:23620738
- anox (anorexia): (adult stage, in situ reporter) PMID:21917925
- ap (apterous): (embryonic stage, RNA in situ) PMID:1349545
- l(3)B7-3-32 (lethal (3) B7-3-32): (embryonic stage 15, in situ reporter) PMID:28305845; (embryonic stage 14, in situ reporter) PMID:28305845; 2 more
- l(3)9D4 (lethal (3) 9D4): (embryonic stage 12, in situ reporter) PMID:28305845; (embryonic stage 16, in situ reporter) PMID:28305845; 5 more
- pros (prospero): (embryonic stage, RNA in situ) PMID:1720353; (embryonic stage, immunohistochemistry) PMID:1720353
- betaTub56D (beta-Tubulin at 56D): (third instar larval stage, in situ reporter)
- B-H1 (BarH1): (embryonic stage, RNA in situ) PMID:1350558; (embryonic stage, immunohistochemistry) PMID:1350558
- atk (artichoke): (embryonic stage 16, immunohistochemistry) PMID:24496014; (embryonic stage 15, immunohistochemistry) PMID:24496014; 1 more
- ct (cut): (embryonic stage 16, immunohistochemistry) PMID:1977661; (embryonic stage 14, RNA in situ) PMID:1977661; 21 more
- Gyc88E (Guanylyl cyclase at 88E): (embryonic stage 17, RNA in situ) PMID:15159437
- bun (bunched): (third instar larval stage, in situ reporter)
- Rfx (Rfx): (embryonic stage 15, immunohistochemistry) PMID:11335126; (embryonic stage 16, immunohistochemistry) PMID:11335126; 1 more
- Gfrl (Glial cell line-derived neurotrophic family receptor-like): (embryonic stage 15, RNA in situ) PMID:23284846
- crb (crumbs): (embryonic stage, immunohistochemistry) PMID:2344615
- B-H2 (BarH2): (embryonic stage, immunohistochemistry) PMID:1350558; (embryonic stage, RNA in situ) PMID:1350558
- nan (nanchung): (adult stage, in situ reporter) PMID:19874792
- l(2)A1-2-12 (lethal (2) A1-2-12): (embryonic stage 15, in situ reporter) PMID:28305845; (embryonic stage 17, in situ reporter) PMID:28305845; 5 more
- CheB42a (Chemosensory protein B 42a): (third instar larval stage, in situ reporter) PMID:17190802
- Su(H) (Suppressor of Hairless): (embryonic stage 13, RNA in situ) PMID:1617730; (embryonic stage 12, RNA in situ) PMID:1617730; 7 more
- Root (Rootletin): (embryonic stage 12, RNA in situ) PMID:26140210
- Sox15 (Sox box protein 15): (larval stage, immunohistochemistry) PMID:19232522; (adult stage, immunohistochemistry) PMID:19232522
- l(3)B3-3-21 (lethal (3) B3-3-21): (embryonic stage 13, in situ reporter) PMID:28305845; (dorsal closure stage, in situ reporter) PMID:28305845; 6 more
- schlank (schlank): (embryonic stage 14, RNA in situ) PMID:21907829; (embryonic stage 14, immunohistochemistry) PMID:21907829; 2 more
- sca (scabrous): (adult stage, in situ reporter) PMID:8755476
- nrm (neuromusculin): (embryonic stage 15, in situ reporter) PMID:2509189
- l(3)12E7 (lethal (3) 12E7): (embryonic stage 14, in situ reporter) PMID:28305845; (embryonic stage 17, in situ reporter) PMID:28305845; 6 more
- Cyp303a1 (Cytochrome P450 303a1): (third instar larval stage, immunohistochemistry) PMID:15327788
- Ama (Amalgam): (embryonic stage 14, immunohistochemistry) PMID:10970840; (embryonic stage 13, immunohistochemistry) PMID:10970840; 1 more
- dpn (deadpan): (larval stage, protein expression) PMID:1427077; (larval stage, transcript expression) PMID:1427077; 1 more
- ato (atonal): (embryonic stage, RNA in situ) PMID:8324823
- Gyc89Db (Guanylyl cyclase at 89Db): (embryonic stage 17, RNA in situ) PMID:15159437
- RluA-1 (RluA pseudouridine synthase 1): (third instar larval stage, in situ reporter) PMID:33028630
